Phenotype: abolished glutamate dehydrogenase (NADP+) activity
Species: Schizosaccharomyces pombe
Database: PomBase single-locus phenotype annotations
Description: A molecular function phenotype in which glutamate dehydrogenase activity using NAPD+ as a cofactor is absent.
Identifier: FYPO:0005472
Synonyms: abolished NAD(P)H-dependent glutamate dehydrogenase activity; abolished NADP-GDH activity; glutamate dehydrogenase (NADP+) activity abolished
Parent terms: is a abolished catalytic activity; is a abnormal glutamate dehydrogenase (NADP+) activity

Genes whose perturbation gives this phenotype (2):
- gdh1 (NADP-specific glutamate dehydrogenase Gdh1): gdh1-2 (unknown, Not assayed or wild type, Enzyme assay data) PMID:7773104; gdh1delta (deletion, Enzyme assay data) PMID:28982178
- gdh2 (NAD-dependent glutamate dehydrogenase Gdh2): gdh2delta (deletion, Enzyme assay data) PMID:28982178
